# AP1S2

Organism: Homo sapiens
Source: miEAA, NPInter mature

microRNAs (10):
- hsa-miR-429
- hsa-miR-199b-5p
- hsa-miR-200b-5p
- hsa-miR-376a-3p
- hsa-miR-6893-3p
- hsa-miR-376b-3p
- hsa-miR-199a-5p
- hsa-miR-200c-3p
- hsa-miR-370-3p
- hsa-miR-3129-5p
